# sulfate:bicarbonate antiporter activity

Organism: Rattus norvegicus
Source: Gene Ontology annotations
Aspect: molecular function
Evidence codes: IDA direct assay; IEA electronic annotation; ISO sequence orthology

Enables the transfer of a solute or solutes from one side of a membrane to the other according to the reaction: sulfate(out) + bicarbonate(in) = sulfate(in) + bicarbonate(out).

Genes annotated directly (2):
- Slc26a1 (solute carrier family 26 member 1): enables, IDA PMID:16357056; IDA PMID:19369292; IDA PMID:3661708; IEA; 1 more
- Slc26a6 (solute carrier family 26 member 6): enables, ISO

Identifier: GO:0015383
Synonyms: sulfate:hydrogencarbonate antiporter activity; sulphate:bicarbonate antiporter activity
Parent terms: is a solute:inorganic anion antiporter activity; is a secondary active sulfate transmembrane transporter activity; is a bicarbonate transmembrane transporter activity
